microRNA set: GO0010940 positive regulation of necrotic cell death
Species: Mus musculus
Database: miEAA, miRWalk GO mature

microRNAs (3):
mmu-miR-124-3p, mmu-miR-146a-5p, mmu-miR-155-5p
